Organism: Caenorhabditis elegans
Source: Gene Ontology annotations
Aspect: biological process
Evidence codes: IBA biological aspect of ancestor; IDA direct assay; IMP mutant phenotype

Genes annotated directly (5):
- avr-15 (Ig-like domain-containing protein;Neurotransmitter-gated ion-channel transmembrane domain-containing protein): involved in, IMP PMID:15238517
- eat-2 (Neuronal acetylcholine receptor subunit eat-2): involved in, IMP PMID:15238517
- eat-6 (Sodium/potassium-transporting ATPase subunit alpha): involved in, IMP PMID:8613772
- flp-9 (KPSFVRF-amide 2): involved in, IDA PMID:9920762
- gar-3 (Muscarinic acetylcholine receptor gar-3): involved in, IMP PMID:15238517

Genes annotated directly: involved in, IBA (14):
egl-36, exp-2, kqt-1, kqt-2, kqt-3, kvs-1, kvs-2, kvs-3, kvs-4, kvs-5, shk-1, shl-1, shw-1, shw-3

GO term: action potential
A process in which membrane potential cycles through a depolarizing spike, triggered in response to depolarization above some threshold, followed by repolarization. This cycle is driven by the flow of ions through various voltage gated channels with different thresholds and ion specificities.
Identifier: GO:0001508
Parent terms: is a regulation of membrane potential
